Organism: Homo sapiens
Source: Harmonizome dataset ENCODE Transcription Factor Targets (part 1 of 3)
Set type: transcription factor
Association: target gene-transcription factor associations by binding of transcription factor near transcription start site of gene
Measurement: transcription factor DNA-binding by ChIP-seq

Genes (6811):
AAAS, AAGAB, AAK1, AAMDC, AAMP, AAR2, AARS1, AARS2, AASDH, AATF, ABCA11P, ABCA12, ABCA17P, ABCA3, ABCA7, ABCB10, ABCB4, ABCB6, ABCC10, ABCC12, ABCC4, ABCD2, ABCD4, ABCE1, ABCF2,
ABCF3, ABHD14A, ABHD14A-ACY1, ABHD14B, ABHD15, ABHD17B, ABHD18, ABHD5, ABI1, ABI2, ABI3, ABL1, ABRACL, ABRAXAS1, ABT1, ABTB1, ACAA1, ACACA, ACAD10, ACAD11, ACAD9, ACADM, ACADS, ACADVL, ACAP3,
ACAT1, ACAT2, ACBD3, ACBD5, ACBD6, ACCS, ACD, ACIN1, ACKR3, ACO2, ACOT13, ACOT2, ACOT8, ACOX1, ACOX3, ACP2, ACP4, ACSL1, ACTA2, ACTB, ACTG1, ACTL10, ACTL6A, ACTMAP, ACTN4,
ACTR1B, ACTR2, ACTR3, ACTR3C, ACTR5, ACTR6, ACTR8, ACY3, ACYP2, ADAM15, ADAM17, ADAM22, ADAM8, ADAR, ADARB2-AS1, ADAT1, ADAT2, ADAT3, ADCK1, ADCK5, ADD1, ADGRE2, ADGRE5, ADGRF3, ADGRG5,
ADH5, ADHFE1, ADI1, ADIG, ADIPOR1, ADM5, ADNP, ADO, ADPGK, ADPRH, ADPRS, ADRM1, ADSL, ADSS2, AEN, AFF1, AFF3, AFF4, AFG1L, AFG2A, AFG2B, AFG3L1P, AFMID, AFTPH, AGA,
AGBL2, AGBL5, AGER, AGFG2, AGGF1, AGL, AGO1, AGO2, AGO3, AGPAT3, AGPAT5, AGPS, AHCYL2, AICDA, AIDA, AIM2, AIMP1, AIMP2, AIP, AJM1, AK2, AKAP1, AKAP10, AKAP5, AKAP8,
AKAP8L, AKAP9, AKIP1, AKIRIN2, AKR1A1, AKR1B15, AKT1S1, AKT2, AKTIP, ALAS1, ALCAM, ALDH16A1, ALDH18A1, ALDH3A1, ALDH4A1, ALDH6A1, ALDH9A1, ALDOA, ALG10B, ALG14, ALG2, ALG3, ALG5, ALKBH1, ALKBH2,
ALKBH3, ALKBH4, ALKBH5, ALKBH7, ALOXE3, ALYREF, AMACR, AMD1, AMDHD2, AMH, AMIGO3, AMN1, AMPD2, AMT, AMZ2, AMZ2P1, ANAPC1, ANAPC10, ANAPC11, ANAPC13, ANAPC15, ANAPC16, ANAPC2, ANAPC4, ANAPC7,
ANG, ANGPTL6, ANKAR, ANKFY1, ANKHD1, ANKHD1-EIF4EBP3, ANKLE1, ANKLE2, ANKMY2, ANKRD10, ANKRD11, ANKRD12, ANKRD13A, ANKRD13B, ANKRD13C, ANKRD13C-DT, ANKRD13D, ANKRD16, ANKRD17, ANKRD26, ANKRD33B, ANKRD37, ANKRD39, ANKRD40, ANKRD42,
ANKRD46, ANKRD54, ANKS1A, ANKZF1, ANO6, ANO8, ANP32A, ANP32B, ANP32E, ANTKMT, ANXA2, ANXA2R, ANXA4, ANXA6, ANXA7, AOC2, AOPEP, AP1AR, AP1G1, AP1G2, AP1S2, AP1S3, AP2B1, AP2M1, AP2S1,
AP3B1, AP3M2, AP3S1, AP3S2, AP4B1, AP4E1, AP4M1, AP5S1, AP5Z1, APAF1, APBA3, APBB1IP, APBB2, APBB3, APEH, APEX1, API5, APOBEC3H, APOBR, APOC4, APOC4-APOC2, APOE, APOL2, APOLD1, APOM,
APOO, APPL1, APRT, APTX, AQP1, AQP11, AQP3, AQR, ARAP2, ARB2A, ARB2BP, ARF1, ARF3, ARF4, ARF6, ARFGAP2, ARFGAP3, ARFIP1, ARFIP2, ARHGAP1, ARHGAP10, ARHGAP15, ARHGAP17, ARHGAP19, ARHGAP19-SLIT1,
ARHGAP21, ARHGAP22, ARHGAP30, ARHGAP31, ARHGAP4, ARHGAP45, ARHGAP9, ARHGDIA, ARHGDIB, ARHGEF1, ARHGEF12, ARHGEF2, ARID1A, ARID1B, ARID2, ARID3A, ARID3B, ARID4A, ARID4B, ARID5A, ARID5B, ARIH1, ARIH2, ARIH2OS, ARK2N,
ARL1, ARL11, ARL14EP, ARL15, ARL2, ARL2-SNX15, ARL2BP, ARL3, ARL5A, ARL5B, ARL6IP1, ARL6IP4, ARL6IP5, ARL6IP6, ARL8A, ARL8B, ARMC1, ARMC5, ARMC6, ARMC7, ARMC8, ARMC9, ARMH3, ARPC1A, ARPC1B,
ARPC2, ARPC3, ARPC4, ARPC4-TTLL3, ARPC5, ARPC5L, ARRDC1-AS1, ARRDC3, ARSB, ARSK, ART3, ASAH1, ASAP1, ASB1, ASB13, ASB16-AS1, ASB2, ASB3, ASB6, ASB8, ASCC1, ASCC3, ASF1A, ASH1L, ASH2L,
ASMTL-AS1, ASNSD1, ASPH, ASPSCR1, ASTL, ASXL1, ASXL2, ATAD1, ATAD2, ATAD2B, ATAD5, ATF1, ATF2, ATF3, ATF4, ATF5, ATF6, ATF7, ATF7IP, ATG101, ATG12, ATG16L1, ATG16L2, ATG3, ATG4C,
ATG5, ATG9A, ATIC, ATL2, ATL3, ATM, ATN1, ATOX1, ATP10D, ATP13A1, ATP1A1-AS1, ATP1A3, ATP23, ATP2A3, ATP2C1, ATP5F1B, ATP5F1E, ATP5IF1, ATP5MC1, ATP5MC2, ATP5MC3, ATP5ME, ATP5MG, ATP5MJ, ATP5PF,
ATP6V0A2, ATP6V0B, ATP6V0D1, ATP6V1A, ATP6V1C1, ATP6V1D, ATP6V1G1, ATP6V1G2, ATP6V1H, ATP8A1, ATP8B3, ATPAF2, ATPSCKMT, ATR, ATRAID, ATRIP, ATXN1, ATXN1L, ATXN2, ATXN2L, ATXN7, ATXN7L2, ATXN7L3, AUNIP, AUP1,
AURKAIP1, AVPR2, AXDND1, AZIN1, B2M, B3GALNT2, B3GALT4, B3GALT6, B3GAT3, B3GNT1, B3GNT7, B3GNT9, B4GALT1, B4GALT3, B4GALT4, B4GALT6, B4GALT7, B9D1, B9D2, BABAM2, BACC1, BAD, BAG2, BAG3, BAG4,
BAIAP2L1, BANF1, BANK1, BANP, BARD1, BASP1, BASP1-AS1, BATF, BAX, BAZ1A, BAZ1B, BAZ2A, BBC3, BBIP1, BBLN, BBS1, BBS10, BCAP29, BCAS2, BCAS3, BCAT1, BCAT2, BCCIP, BCDIN3D, BCKDHA,
BCKDK, BCL10, BCL11A, BCL2, BCL2A1, BCL2L1, BCL2L12, BCL2L13, BCL7C, BCLAF1, BCOR, BCRP3, BCS1L, BDNF-AS, BECN1, BEND6, BEST4, BET1L, BFAR, BHLHE40, BICD2, BIN2, BIRC2, BIRC3, BIRC6,
BIVM, BKGD, BLCAP, BLK, BLM, BLNK, BLOC1S1, BLOC1S1-RDH5, BLOC1S2, BLOC1S5, BLOC1S5-TXNDC5, BLOC1S6, BLTP2, BLTP3A, BLTP3B, BLVRA, BLVRB, BMF, BMP2K, BMPR2, BMS1, BMS1P4, BNIP1, BOD1L1, BOLA3,
BOLA3-DT, BOP1, BORA, BORCS5, BORCS8, BORCS8-MEF2B, BPNT1, BPTF, BRAF, BRAP, BRCA1, BRCA2, BRD10, BRD8, BRF2, BRI3BP, BRICD5, BRIP1, BRIX1, BRK1, BROX, BSCL2, BSDC1, BSG, BSPRY,
BST2, BTAF1, BTBD19, BTBD6, BTD, BTF3, BTF3L4, BTG1, BTG2, BTLA, BTRC, BUB1, BUD13, BUD23, BUD31, BYSL, BZW1, BZW2, C10orf95, C11orf24, C11ORF48, C11orf58, C11orf65, C11orf68, C11orf71,
C11orf91, C12orf57, C14orf119, C15orf40, C15orf62, C16orf46, C16orf54, C16orf86, C16orf95, C17orf100, C17orf75, C18ORF21, C18orf32, C19orf25, C19orf47, C19orf48P, C19orf53, C19orf73, C1D, C1GALT1C1, C1orf216, C1orf35, C1orf50, C1orf52, C1orf56,
C1orf74, C1QBP, C1R, C1RL, C1RL-AS1, C20orf144, C20orf204, C21orf58, C21orf91, C22orf23, C22orf39, C22orf46P, C2CD2, C2CD3, C2CD5, C2orf15, C2orf42, C2orf68, C2orf69, C2orf76, C3orf18, C3orf22, C3orf38, C3orf62, C4orf46,
C5orf15, C5orf22, C5orf24, C5orf34, C5orf63, C6orf120, C6orf52, C6orf62, C7orf25, C8G, C8orf33, C8orf44, C8orf44-SGK3, C8orf76, C8orf82, C9orf163, C9orf43, C9orf72, C9orf85, CA5BP1, CAAP1, CAB39, CAB39L, CABIN1, CABYR,
CACNA1E, CACNB3, CACTIN, CACUL1, CACYBP, CAD, CAGE1, CAHM, CALCOCO1, CALCOCO2, CALHM2, CALM1, CALM2, CALM3, CALN1, CALR, CAMK1, CAMK2D, CAMP, CAMSAP2, CAMTA2, CAND1, CANX, CAP1, CAPN10,
CAPN15, CAPNS1, CAPRIN1, CAPS2, CAPZA1, CARD11, CARD19, CARD8, CARD8-AS1, CARM1, CARMIL2, CARNMT1, CASC3, CASD1, CASP10, CASP3, CASP6, CASTOR1, CASTOR3P, CATSPERD, CATSPERE, CAVIN3, CBFA2T3, CBFB, CBLB,
CBLL1, CBLN3, CBR4, CBX1, CBX3, CBX3P2, CBX5, CBX6, CBX7, CBY2, CBY3, CC2D1B, CC2D2B, CCAR1, CCAR2, CCDC102A, CCDC102B, CCDC107, CCDC110, CCDC12, CCDC121, CCDC124, CCDC13, CCDC134, CCDC137,
CCDC138, CCDC142, CCDC144BP, CCDC146, CCDC157, CCDC171, CCDC174, CCDC18, CCDC24, CCDC25, CCDC28A, CCDC28B, CCDC43, CCDC47, CCDC50, CCDC51, CCDC57, CCDC59, CCDC6, CCDC62, CCDC66, CCDC69, CCDC7, CCDC77, CCDC78,
CCDC85B, CCDC86, CCDC88A, CCDC88B, CCDC88C, CCDC9, CCDC90B, CCDC97, CCL15, CCL22, CCL3, CCL5, CCM2, CCNB1IP1, CCNC, CCND2, CCND3, CCNDBP1, CCNG2, CCNH, CCNI, CCNJ, CCNL1, CCNL2, CCNP,
CCNT1, CCNT2, CCNYL1, CCR1, CCR5, CCR6, CCR7, CCR8, CCR9, CCT2, CCT3, CCT4, CCT5, CCT6A, CCT6B, CCT7, CCT8, CD101, CD164, CD200R1, CD22, CD226, CD27, CD274, CD28,
CD2AP, CD2BP2, CD300A, CD300C, CD320, CD37, CD38, CD40, CD46, CD47, CD48, CD53, CD55, CD58, CD59, CD5L, CD63, CD68, CD69, CD70, CD72, CD74, CD79A, CD80, CD83,
CDC123, CDC14A, CDC20, CDC26, CDC27, CDC37, CDC37L1, CDC42, CDC42BPG, CDC42EP3, CDC42SE1, CDC42SE2, CDC50A, CDC5L, CDC6, CDC7, CDC73, CDCA2, CDCA3, CDCA4, CDCA5, CDH17, CDH24, CDIP1, CDIPT,
CDK10, CDK11A, CDK11B, CDK12, CDK13, CDK14, CDK16, CDK17, CDK19, CDK2AP1, CDK4, CDK5RAP1, CDK5RAP3, CDK6, CDK7, CDK9, CDKAL1, CDKL3, CDKN1B, CDKN2AIP, CDKN2C, CDR2, CDS2, CDV3, CEBPZ,
CELF1, CELSR3, CEMP1, CEND1, CENPA, CENPBD1P, CENPH, CENPL, CENPN, CENPO, CENPP, CENPQ, CENPS, CENPS-CORT, CENPT, CENPU, CENPW, CEP120, CEP135, CEP170, CEP19, CEP192, CEP250, CEP350, CEP44,
CEP57, CEP57L1, CEP63, CEP68, CEP72, CEP76, CEP83, CEP95, CEPT1, CERCAM, CERS6, CES2, CETN3, CFAP263, CFAP298, CFAP36, CFAP410, CFAP418, CFAP43, CFAP53, CFAP57, CFAP68, CFAP69, CFAP70, CFAP97,
CFDP1, CFL1, CFL1P1, CFL2, CFLAR, CFLAR-AS1, CFP, CGAS, CGGBP1, CGREF1, CHAC2, CHAF1A, CHAMP1, CHCHD1, CHCHD2, CHCHD4, CHCHD5, CHCHD6, CHCHD7, CHD1, CHD1L, CHD2, CHD8, CHD9, CHEK1,
CHERP, CHLSN, CHMP1A, CHMP1B, CHMP2A, CHMP3, CHMP4A, CHMP6, CHORDC1, CHP1, CHPF2, CHRAC1, CHRNA6, CHST11, CHST12, CHST14, CHST2, CHTF8, CHTOP, CHUK, CHURC1, CHURC1-FNTB, CIAO1, CIAO2A, CIAO2B,
CIAPIN1, CIC, CIDEB, CIDECP1, CIITA, CILK1, CIMAP1B, CIMIP2C, CIP2A, CIPC, CIRBP, CIRBP-AS1, CISD1, CISD2, CISD3, CITED2, CKAP2, CKLF, CKLF-CMTM1, CKS1B, CKS2, CLASP1, CLASP2, CLASRP, CLCC1,
CLCN2, CLCN3, CLDN1, CLDN12, CLDND1, CLDND2, CLEC16A, CLEC17A, CLEC2D, CLEC7A, CLECL1, CLHC1, CLIC4, CLIP2, CLIP4, CLK1, CLK2, CLN3, CLN5, CLNS1A, CLOCK, CLP1, CLPB, CLPTM1, CLSTN3,
CLTC, CLUH, CMAHP, CMC1, CMC2, CMPK1, CMTR1, CNBP, CNIH1, CNIH2, CNIH4, CNN2, CNNM2, CNOT1, CNOT10, CNOT12, CNOT4, CNOT6, CNOT7, CNOT8, CNOT9, CNP, CNPPD1, CNPY2, CNPY3,
CNPY4, CNR1, CNR2, CNST, COA1, COA4, COA5, COA6, COASY, COG2, COG3, COG4, COG8, COIL, COL19A1, COL20A1, COL5A3, COL9A2, COL9A3, COLEC11, COLGALT1, COMMD10, COMMD2, COMMD3, COMMD3-BMI1,
COMMD4, COMMD5, COMMD6, COMTD1, COP1, COPA, COPB1, COPE, COPG1, COPS2, COPS3, COPS4, COPS5, COPS6, COPS7A, COPS7B, COPS8, COPZ1, COQ10A, COQ10B, COQ3, COQ4, COQ6, COQ8A, COQ8B,
COQ9, CORIN, CORO1A, CORO1B, CORO1C, CORO7, CORO7-PAM16, COX11, COX14, COX15, COX16, COX17, COX18, COX19, COX20, COX5A, COX5B, COX6C, COX7A2, COX7A2L, COX7B, COX7C, COX8A, COXFA4, COXFA4L2,
CPAP, CPEB2, CPEB4, CPNE1, CPNE6, CPNE8, CPOX, CPPED1, CPSF1, CPSF2, CPSF3, CPSF7, CPT1C, CR2, CRABP2, CRACR2A, CRADD, CRAT, CRBN, CRCP, CREB1, CREB3, CREB3L2, CREB3L4, CREBL2,
CREBRF, CREBZF, CRELD1, CREM, CRK, CRLF2, CRLF3, CRLS1, CRMP1, CRTC1, CRTC2, CRYBG1, CRYZ, CS, CSAD, CSDE1, CSE1L, CSK, CSKMT, CSNK1A1, CSNK1D, CSNK1G1, CSNK1G2, CSNK1G3, CSPP1,
CSRNP1, CSRNP2, CSTF2T, CSTF3, CTBS, CTC1, CTCF, CTDNEP1, CTDP1, CTDSP2, CTDSPL2, CTF1, CTH, CTNNAL1, CTNNB1, CTNNBL1, CTNS, CTR9, CTRB1, CTRL, CTSA, CTSC, CTSO, CTSZ, CTTN,
CUEDC1, CUEDC2, CUL2, CUL4A, CUL5, CUL7, CUL9, CUTA, CUTC, CWC25, CWF19L1, CWF19L2, CXCR3, CXCR4, CXCR5, CXorf38, CXorf58, CXorf65, CXXC1, CXXC4, CYB561, CYB561A3, CYB561D1, CYB561D2, CYB5B,
CYB5D1, CYB5D2, CYB5R2, CYB5R4, CYBA, CYBC1, CYC1, CYCS, CYP1B1, CYP20A1, CYP2R1, CYP4V2, CYP51A1, CYREN, CYRIB, CYS1, CYSRT1, CYSTM1, CYTH1, CYTH2, CYTIP, CZIB, D2HGDH, DAD1, DAGLB,
DALRD3, DANCR, DAP3, DAPK1, DAPK3, DAPP1, DARS1, DARS2, DAZAP1, DAZAP2, DBF4, DBI, DBNL, DBP, DBT, DCAF10, DCAF11, DCAF13, DCAF16, DCAF17, DCAF6, DCAF7, DCAF8, DCAKD, DCDC1,
DCHS1, DCK, DCLRE1A, DCLRE1B, DCLRE1C, DCP1A, DCPH1, DCPS, DCTD, DCTN1, DCTN4, DCTN5, DCTPP1, DCUN1D2, DCUN1D3, DCUN1D5, DCXR, DDAH2, DDB2, DDHD1, DDHD2, DDIAS, DDIT3, DDIT4, DDN,
DDOST, DDR2, DDRGK1, DDX1, DDX11L2, DDX18, DDX19A, DDX20, DDX21, DDX25, DDX27, DDX28, DDX31, DDX39A, DDX39B, DDX3X, DDX41, DDX42, DDX46, DDX47, DDX49, DDX5, DDX50, DDX51, DDX54,
DDX55, DDX56, DDX59, DDX6, DEAF1, DECR1, DECR2, DEF6, DEGS1, DEK, DELE1, DEMA1, DENND1C, DENND2B, DENND2D, DENND3, DENND4A, DENND4B, DENND5A, DENND6A, DENR, DEPDC5, DEPP1, DERL1, DERL2,
DERL3, DESI1, DFFA, DGAT1, DGKA, DGKH, DGLUCY, DGUOK, DHDDS, DHFR, DHFR2, DHODH, DHPS, DHRS1, DHRS11, DHRS13, DHRS7, DHRS7C, DHTKD1, DHX15, DHX29, DHX33, DHX8, DHX9, DIABLO,
DIAPH1, DIAPH3, DIMT1, DIO3OS, DIP2A, DIPK1A, DIPK2A, DIS3, DIS3L, DIS3L2, DLAT, DLD, DLEU1, DLG1, DLG2, DLG4, DLST, DMAC2, DMAP1, DMPK, DMTF1, DMWD, DMXL1, DNA2, DNAAF10,
DNAAF19, DNAAF2, DNAH10, DNAI4, DNAI7, DNAJA1, DNAJA2, DNAJA3, DNAJB1, DNAJB12, DNAJB14, DNAJB2, DNAJB4, DNAJB9, DNAJC10, DNAJC11, DNAJC14, DNAJC15, DNAJC18, DNAJC2, DNAJC24, DNAJC25, DNAJC25-GNG10, DNAJC27, DNAJC27-AS1,
DNAJC30, DNAJC4, DNAJC7, DNAJC8, DNAJC9, DNAJC9-AS1, DNASE1L2, DNASE1L3, DNASE2, DND1, DNLZ, DNM2, DNMT1, DNMT3A, DNTTIP1, DNTTIP2, DOC2GP, DOCK10, DOCK11, DOHH, DOK1, DOK2, DOK3, DOLK, DONSON,
DOP1A, DORIP1, DOT1L, DPAGT1, DPF2, DPH1, DPH3, DPH5, DPH6, DPH7, DPM2, DPM3, DPP3, DPP8, DPP9, DPY19L3, DPY19L4, DQX1, DR1, DRAM1, DRAM2, DRAP1, DRC10, DRC8, DRG1,
DRG2, DROSHA, DSCC1, DSE, DSTYK, DTD1, DTL, DTWD1, DTX3L, DTX4, DUS1L, DUS2, DUS3L, DUSP1, DUSP10, DUSP12, DUSP16, DUSP2, DUSP22, DUSP28, DUSP5, DUSP7, DUT, DVL2, DXO,
DYNC1LI1, DYNC1LI2, DYNC2H1, DYNC2I1, DYNC2I2, DYNLL1, DYNLRB1, DYNLRB2, DYNLT2, DYNLT2B, DYNLT4, DYRK1B, DYRK3, DZIP3, E2F1, E2F3, E2F4, E2F5, E2F6, E2F7, E4F1, EAF1, EAF2, EAPP, EARS2,
EBAG9, EBI3, EBNA1BP2, EBP, ECD, ECE1, ECE2, ECH1, ECHDC1, ECI1, ECPAS, ECSIT, EDC4, EDEM1, EDEM3, EDRF1, EEA1, EED, EEF1A1, EEF1AKMT1, EEF1AKMT2, EEF1AKMT3, EEF1B2, EEF1D, EEF1G,
EEF2, EEF2K, EEFSEC, EEIG2, EFCAB12, EFCAB13, EFCAB7, EFNA4, EFNB2, EFTUD2, EGFEM1P, EGLN2, EGOT, EGR1, EGR2, EGR3, EHBP1L1, EHD1, EHD4, EHMT1, EID1, EID2B, EIF1, EIF1AD, EIF1B,
EIF2A, EIF2AK3, EIF2B1, EIF2B3, EIF2B4, EIF2B5, EIF2D, EIF2S1, EIF2S2, EIF2S3, EIF3A, EIF3D, EIF3E, EIF3F, EIF3G, EIF3H, EIF3J, EIF3K, EIF3M, EIF4A1, EIF4A2, EIF4A3, EIF4B, EIF4E, EIF4E2,
EIF4EBP3, EIF4ENIF1, EIF4G2, EIF4H, EIF5, EIF5A, EIF5B, EIPR1, ELAVL1, ELAVL3, ELF1, ELF4, ELK1, ELK3, ELK4, ELL2, ELL3, ELMOD3, ELOA, ELOB, ELOC, ELOF1, ELOVL1, ELOVL5, ELP2,
ELP3, ELP4, ELP5, ELP6, EMC1, EMC3, EMC4, EMC6, EMC7, EMC9, EME1, EME2, EMG1, EMP1, EMSY, ENC1, ENDOG, ENKD1, ENKUR, ENO1, ENO1-AS1, ENO2, ENOPH1, ENOSF1, ENSA,
ENTR1, ENY2, EOGT, EOLA1, EOLA2, EP300, EP400, EP400P1, EPB41L2, EPB41L4A-AS1, EPC1, EPC2, EPCIP-AS1, EPHX3, EPM2A, EPM2AIP1, EPN1, EPRS1, EPS15, EPSTI1, ERAL1, ERAP1, ERBIN, ERCC1, ERCC3,
ERCC5, ERCC6, ERCC6L2, ERCC6L2-AS1, ERG28, ERH, ERI2, ERLEC1, ERLIN1, ERLIN2, ERMARD, ERMN, ERMP1, ERN1, ERP27, ERP29, ESAM, ESCO1, ESCO2, ESD, ESF1, ESPL1, ESR2, ESYT1, ESYT2,
ETF1, ETFA, ETFB, ETFDH, ETFRF1, ETV2, ETV3, ETV5, ETV6, EVC, EVI2A, EVL, EWSR1, EXD1, EXD3, EXO1, EXOC2, EXOC3L1, EXOC8, EXOG, EXOSC1, EXOSC3, EXOSC4, EXOSC5, EXOSC6,
EXOSC7, EXOSC8, EXOSC9, EXT1, EYA3, EZH1, EZH2, EZR, F10, F11R, F2RL3, FAABTP, FAAP100, FABP5P3, FADD, FADS1, FADS2, FAF1, FAF2, FAHD1, FAM111A, FAM111B, FAM114A2, FAM120A, FAM120AOS,
FAM131A, FAM131C, FAM133B, FAM135A, FAM13B, FAM149B1, FAM161A, FAM161B, FAM162A, FAM167A, FAM168A, FAM174C, FAM177A1, FAM184A, FAM199X, FAM216A, FAM218A, FAM219B, FAM222A, FAM222B, FAM227B, FAM234A, FAM32A, FAM3C, FAM41C,
FAM50B, FAM53C, FAM76B, FAM78A, FAM8A1, FANCA, FANCD2, FANCF, FANCG, FARP2, FARSA, FARSB, FAS, FAS-AS1, FASN, FASTK, FASTKD1, FASTKD2, FASTKD4, FASTKD5, FAU, FBH1, FBL, FBXL12, FBXL14,
FBXL15, FBXL17, FBXL18, FBXL19, FBXL19-AS1, FBXL20, FBXL22, FBXL5, FBXL8, FBXL9P, FBXO10, FBXO11, FBXO15, FBXO22, FBXO24, FBXO30, FBXO31, FBXO33, FBXO34, FBXO36, FBXO38, FBXO4, FBXO41, FBXO45, FBXO46,
FBXO5, FBXO8, FBXW11, FBXW2, FBXW4, FBXW5, FBXW7, FBXW8, FBXW9, FCER2, FCHSD2, FCMR, FCRL5, FCRLA, FCSK, FDPS, FDX2, FDXACB1, FDXR, FEM1A, FEM1B, FEN1, FER, FERMT3, FERRY3,
FFAR1, FGD3, FGD6, FGF11, FGF14-IT1, FGF2, FGFR1OP2, FGR, FHIP1B, FHOD1, FIBP, FIP1L1, FIRRM, FIS1, FIZ1, FKBP11, FKBP15, FKBP2, FKBP5, FKBP7, FKTN, FLAD1, FLI1, FLJ13224, FLJ21408,
FLJ37035, FLJ42351, FLOT2, FLT3LG, FLVCR1, FLVCR1-DT, FLYWCH2, FMC1, FMNL3, FNBP1, FNBP4, FNDC11, FNDC3A, FNDC3B, FNIP1, FNTA, FNTB, FOSB, FOXI1, FOXJ3, FOXN2, FOXO3, FOXP4, FOXRED2, FPGS,
FPGT, FPGT-TNNI3K, FRA10AC1, FREY1, FRG1, FRS3, FSAF1, FSCN1, FSD1L, FSD2, FTH1, FTL, FTSJ3, FUBP1, FUCA2, FUNDC2, FUS, FUT2BP, FUT8, FYCO1, FYTTD1, FZR1, G0S2, G3BP1, G3BP2,
G6PC3, GAB2, GABARAP, GABPA, GABPB1, GABPB1-IT1, GABPB2, GADD45A, GADD45B, GADD45GIP1, GAK, GALE, GALK2, GALM, GALNT4, GALR2, GANAB, GANC, GAPDH, GAPVD1, GAR1, GARS1, GART, GAS5, GATAD1,
GATAD2B, GATB, GATC, GATD1, GATD3, GBA1, GBA1LP, GBE1, GCA, GCDH, GCFC2, GCHFR, GCLC, GCN1, GCNT1, GDF9, GDI2, GEM, GEMIN7, GET4, GFER, GFI1, GFM1, GFM2, GFOD2,
GFUS, GGA1, GGA2, GGA3, GGCT, GGCX, GGN, GGNBP2, GGPS1, GGT5, GHITM, GHRL, GID4, GIMAP8, GIN1, GINM1, GINS1, GINS3, GINS4, GIPR, GLB1, GLB1L, GLCCI1, GLE1, GLG1,
GLI1, GLI4, GLIPR1L2, GLOD4, GLS, GLS2, GLTPD2, GLUD1, GLYCTK, GMCL1, GMEB1, GMEB2, GMFB, GMIP, GMNN, GMPPB, GMPR2, GNA13, GNAI2, GNAI3, GNAL, GNB1L, GNB2, GNG2, GNG3,
GNG5, GNGT2, GNL2, GNL3, GNL3L, GNPAT, GNRHR2, GOLGA1, GOLGA3, GOLGA4, GOLGA5, GOLGB1, GOLIM4, GOLPH3, GOLT1B, GORAB, GORASP1, GORASP2, GOSR2, GOT2, GP1BA, GP9, GPAA1, GPALPP1, GPAM,
GPATCH11, GPATCH2L, GPATCH3, GPATCH4, GPATCH8, GPBP1, GPBP1L1, GPCPD1, GPD2, GPER1, GPHN, GPN1, GPN2, GPN3, GPR107, GPR108, GPR132, GPR137, GPR15, GPR155, GPR171, GPR18, GPR180, GPR183, GPR19,
GPR55, GPS2, GPX1, GPX3, GPX4, GRAMD1A, GRAMD1C, GRAMD2A, GRB2, GRIPAP1, GRK2, GRK4, GRK5, GRK6, GRN, GRPEL2, GRSF1, GRWD1, GSAP, GSDMB, GSDMD, GSE1, GSK3A, GSK3B, GSS,
GSTA4, GSTCD, GSTK1, GSTO1, GSTO2, GSTT1, GTF2A1, GTF2A2, GTF2E1, GTF2E2, GTF2H1, GTF2H3, GTF2I, GTF3A, GTF3C2, GTF3C3, GTF3C4, GTF3C5, GTF3C6, GTPBP10, GTPBP2, GTPBP3, GTPBP4, GTPBP8, GTSE1,
GTSE1-DT, GUCD1, GUF1, GUSB, GUSBP11, GUSBP5, GYPC, GYS1, H1-10, H1-10-AS1, H1-2, H1-3, H1-4, H1-5, H2AC11, H2AC12, H2AC13, H2AC14, H2AC15, H2AC16, H2AC17, H2AC20, H2AC21, H2AC25, H2AC4,
H2AC6, H2AC7, H2AC8, H2AJ, H2AX, H2AZ1, H2AZ2, H2BC10, H2BC11, H2BC12, H2BC13, H2BC14, H2BC15, H2BC17, H2BC18, H2BC21, H2BC26, H2BC3, H2BC4, H2BC5, H2BC6, H2BC7, H2BC8, H2BC9, H3-3A,
H3-3B, H3C1, H3C10, H3C11, H3C12, H3C13, H3C2, H3C3, H3C4, H3C7, H3C8, H3P6, H4C1, H4C11, H4C12, H4C13, H4C16, H4C2, H4C3, H4C4, H4C5, H4C6, H4C8, H4C9, H6PD,
HACD2, HACL1, HADH, HADHA, HADHB, HAGH, HAGHL, HAMP, HAPSTR1, HARS1, HARS2, HASPIN, HAUS4, HAUS5, HAUS6, HAUS8, HAX1, HBP1, HBQ1, HBS1L, HCFC1, HCG11, HCG25, HCG26, HCLS1,
HCRT, HCST, HDAC1, HDAC10, HDAC2, HDAC4, HDDC3, HDGF, HDHD2, HDIP1, HDLBP, HEATR1, HEATR5A, HEATR5B, HECTD1, HELLS, HELQ, HEMK1, HERC1, HERC4, HERC5, HERC6, HERPUD1, HES1, HEXA,
HEXA-AS1, HEXIM1, HEXIM2, HIBADH, HIC1, HIF1A, HIF1AN, HIGD1B, HIGD2A, HIKESHI, HILPDA, HINT1, HINT2, HINT3, HIPK1, HIPK3, HIRA, HIRIP3, HIVEP1, HIVEP2, HLA-DQA1, HLA-DRB5, HLA-E, HLA-H, HMBOX1,
HMBS, HMCES, HMGA1, HMGB1, HMGB2, HMGCL, HMGCR, HMGN2, HMGN3, HMGN4, HMGXB3, HMMR, HMOX2, HMSD, HNRNPA0, HNRNPA1, HNRNPA1L2, HNRNPA1P10, HNRNPA2B1, HNRNPA3, HNRNPAB, HNRNPC, HNRNPD, HNRNPDL, HNRNPF,
HNRNPH1, HNRNPH3, HNRNPK, HNRNPL, HNRNPLL, HNRNPR, HNRNPU, HNRNPUL1, HNRNPUL2, HNRNPUL2-BSCL2, HOMER1, HOOK2, HOXC4, HOXC5, HOXC6, HPD, HPDL, HPS4, HPS5, HPSE2, HRAS, HROB, HS1BP3, HS2ST1, HSBP1L1

Gene list: NFATC1
nuclear factor of activated T-cells, cytoplasmic, calcineurin-dependent 1. The product of this gene is a component of the nuclear factor of activated T cells DNA-binding transcription complex. This complex consists of at least two components: a preexisting cytosolic component that translocates to the nucleus upon T cell receptor (TCR) stimulation, and an inducible nuclear component. Proteins belonging to this family of transcription factors play a central role in inducible gene transcription during immune response. The product of this gene is an inducible nuclear component. It functions as a major molecular target for the immunosuppressive drugs such as cyclosporin A. Multiple alternatively spliced transcript variants encoding distinct isoforms have been identified for this gene. Different isoforms of this protein may regulate inducible expression of different cytokine genes. [provided by RefSeq, Jul 2013] (NCBI Entrez Gene Database, 4772)
Link: http://www.ncbi.nlm.nih.gov/gene/4772
